Organism: Homo sapiens
Source: Orphanet rare diseases and associated genes

Associated genes (5):
- CLPB (ClpB family mitochondrial disaggregase): disease-causing germline mutation(s) (loss of function), PMID:34115842
- ELANE (elastase, neutrophil expressed): disease-causing germline mutation(s)
- GFI1 (growth factor independent 1 transcriptional repressor): disease-causing germline mutation(s), PMID:12778173
- SRP19 (signal recognition particle 19): disease-causing germline mutation(s), PMID:36223592
- TCIRG1 (T cell immune regulator 1, ATPase H+ transporting V0 subunit a3): disease-causing germline mutation(s), PMID:24753205

Disease: Autosomal dominant severe congenital neutropenia
A rare primary immunodeficiency disorder characterized by autosomal dominant inheritance, absolute neutrophil counts below 0.5x10E9/L in the peripheral blood (on three separate occasions over a six month period), granulopoiesis maturation arrest at the promyelocyte/myelocyte stage and early-onset, severe, recurrent bacterial infections.
Identifier: ORPHA:486
Parent terms: is a Severe congenital neutropenia
